Pathway: Meloxicam Action Pathway
Species: Homo sapiens
Database: SMPDB, Enrichment Map gene sets
Identifier: SMP0000106

Genes (29):
LTA4H, PTGS1, PTGES, CYP2C8, ALOX15B, PRXL2B, ALOX12B, CYP4F8, PTGDS, ALOX12, CYP2E1, PTGS2, CYP2U1, EPHX2, CYP4A11, CYP2B6, PTGIS, PLA2G4B, AKR1C3, ALOX15, ALOX5, TBXAS1, CBR1, LTC4S, CYP2J2,
CYP4F2, CYP4F3, GGT1, GPX1
